# congenital myasthenic syndrome 14

Organism: Drosophila melanogaster
Source: Alliance of Genome Resources disease annotations
Evidence codes: IEA electronic annotation

A congenital myasthenic syndrome characterized by autosomal recessive inheritance of slowly progressive development of limb-girdle muscle weakness with onset in early childhood that has material basis in homozygous mutation in the ALG2 gene on chromosome 9q22.

Associated genes (1):
- Alg2 (ALG2, alpha-1,3/1,6-mannosyltransferase): implicated via orthology, IEA based on ALG2 (Hsa)

Identifier: DOID:0110669
Synonyms: CMS14; CMSTA3; congenital myasthenic syndrome 14, with tubular aggregates; congenital myasthenic syndrome with tubular aggregates 3
Parent terms: is a autosomal recessive disease; is a congenital myasthenic syndrome
